Organism: Homo sapiens
Source: Enrichr library DepMap CRISPR GeneDependency CellLines 2023
Set type: genes whose CRISPR knockout reduces the fitness of a cancer cell line
Resource: https://depmap.org/

Genes (817):
AAAS, AARS2, ABHD11, ABHD16A, ABHD17A, ABRAXAS1, ACACA, ACAP3, ACR, ACSL4, ACTR5, ADAMTSL4, ADAT3, ADIPOR2, ADSS2, AEBP2, AFF2, AGPAT1, AGPAT3, AIFM1, AIMP2, AK2, AKR7A3, AKT2, ALDH18A1,
ALG12, ALG3, ALG5, ALG9, AMFR, ANKH, ANKRD65, AP1G1, AP2A1, APC2, APRT, AQP12B, ARF1, ARF6, ARID1A, ARID2, ARL1, ARL8B, ARMH3, ARPC2, ATAD5, ATF6, ATIC, ATP11C, ATP13A1,
ATP1B3, ATP2B1, ATP5MC2, ATXN7L3, AURKAIP1, AZGP1, B3GNT2, B4GALT3, BCAP31, BCL6, BCS1L, BIRC6, BLTP1, BOLA1, BORCS8, BRD2, BRD7, BRI3, BRIP1, BRPF1, BSG, BTAF1, BTBD7, C17orf58, C18ORF21,
C1orf56, C9orf78, CA5A, CAB39, CACYBP, CAD, CAMLG, CARM1, CASC3, CCDC12, CCDC144A, CCDC22, CCDC32, CCDC47, CCNC, CCND3, CCNF, CCNT1, CD19, CD79B, CDC42SE1, CDIN1, CDK6, CDS2, CEND1,
CEP350, CEP85, CEPT1, CERS2, CHCHD3, CHKA, CHTF18, CHTF8, CHTOP, CIART, CISD2, CLDN6, CLK2, CLK3, CLPB, CLPTM1, CMIP, CMTR2, CNOT11, CNOT4, COA3, COA4, COA5, COA6, COA7,
COASY, COG2, COG4, COG6, COG7, COQ10B, COQ2, COQ5, COQ7, CORO1A, CORO6, COX10, COX11, COX14, COX15, COX4I1, COX5B, COX6B1, COX6C, CPOX, CRAMP1, CRLF3, CS, CSK, CSTF2,
CTAG2, CTBP1, CWC25, CWF19L1, CXCL1, CXXC1, CYB5B, CYC1, CYTH1, DARS2, DCAF15, DDX1, DDX19A, DDX28, DDX39A, DENND10, DENND4A, DHODH, DHX29, DHX35, DICER1, DIDO1, DLST, DMRTC2, DMXL1,
DNAJC19, DNAJC3, DNLZ, DOCK2, DOCK8, DOLK, DOT1L, DPM3, DPY30, DROSHA, DSCC1, DUSP9, EARS2, EBF1, ECHS1, EED, EEF1A1, EEFSEC, EFR3A, EIF2AK4, EIF3K, EIF3L, EIF4E2, EIF4H, EIF5AL1,
EIPR1, ELF1, ELMO1, ELOA, ELOF1, EMC1, EMC2, EMC4, EMC6, ENO1, ENSA, EP300, EPC1, EPC2, EPHA10, ERAL1, ERCC1, ERCC4, ERMP1, ETNK1, EXOC6, EXOC7, EXOC8, EZH2, FAAP100,
FAF2, FAM185A, FAM25A, FAM50A, FANCA, FANCB, FANCC, FANCD2, FANCE, FANCF, FANCI, FANCL, FARS2, FASTKD5, FBLIM1, FCGR1A, FCHO1, FCRL6, FDFT1, FGFR1OP2, FH, FIGNL1, FIS1, FLCN, FLVCR1,
FNIP1, FOCAD, FOXK1, FOXO1, FPGS, G6PD, GABPB2, GADD45GIP1, GALE, GAPVD1, GART, GATB, GATC, GCLC, GCN1, GET1, GET4, GFM1, GIGYF2, GIT2, GLS, GLTP, GNAI2, GNB1, GPAT2,
GPATCH8, GPI, GPR107, GRAP, H1-4, H2AC21, H2AC7, H2BC10, H2BC14, H2BC17, H3-4, H3C11, H3C4, H3C7, H4C4, H4C9, HACD2, HADHA, HARS2, HAX1, HBS1L, HDAC1, HEATR5B, HEMK2, HIC2,
HK2, HLA-A, HNRNPA1, HNRNPA1L2, HNRNPA2B1, HNRNPD, HSD17B10, HSD17B12, HSD3B7, HSPA6, HTRA2, HYDIN, IBA57, ICMT, IDI1, IFITM2, IGLON5, IKBKG, IKZF1, IKZF3, IL9R, IMPDH2, INTS13, INTS15, INTS4,
IPMK, IPPK, IQCB1, IREB2, IRF8, ISCA1, IST1, ITPK1, ITSN2, JADE1, JADE2, JTB, KAT7, KCNQ5, KCTD5, KDM5C, KDM8, KDSR, KEAP1, KHDC4, KIAA2013, KPNA2, KRT8, KRTAP10-9, KRTAP19-7,
KRTAP21-1, KRTAP5-1, KXD1, LAGE3, LAMTOR1, LAMTOR4, LARS2, LCE1F, LCE2C, LDB1, LDLRAP1, LENG1, LGALS9, LIG1, LIN9, LLPH, LMNA, LPCAT3, LPIN1, LRP8, LSM12, LTAP1, LYSMD1, MAD1L1, MAF1,
MAN1A2, MANF, MAPKAP1, MATR3, MBD2, MBLAC1, MBNL1, MBTD1, MBTPS2, MCMBP, MDH2, MEAF6, MED13, MED15, MED16, MED19, MED23, MED24, MED7, MEF2B, MEF2C, MEN1, METTL1, MGAT1, MGAT2,
MICOS13, MIMS1, MIOS, MIX23, MLLT1, MMGT1, MMP23B, MNT, MORF4L1, MPHOSPH6, MPV17L2, MRE11, MRM2, MRPL11, MRPL12, MRPL13, MRPL14, MRPL15, MRPL16, MRPL17, MRPL18, MRPL19, MRPL2, MRPL20, MRPL22,
MRPL23, MRPL24, MRPL28, MRPL40, MRPL44, MRPL46, MRPL47, MRPL48, MRPL50, MRPL51, MRPL52, MRPL54, MRPL58, MRPL9, MRPS15, MRPS17, MRPS18B, MRPS18C, MRPS2, MRPS25, MRPS26, MRPS27, MRPS28, MRPS30, MRPS31,
MRPS33, MRPS35, MRPS6, MRPS7, MRPS9, MSMO1, MTA2, MTCH2, MTF1, MTG1, MTHFD1, MTMR1, MUC20, MYBL2, MZF1, NAA30, NAA35, NAA38, NADK, NAMPT, NARS2, NASP, NCKAP1L, NCLN, NCOA4,
NCOA7, NDRG3, NDUFA13, NFRKB, NGRN, NIN, NISCH, NMNAT1, NONO, NPB, NPM1, NSMCE4A, NSUN4, NUP35, NUP37, OAZ1, OLA1, ORC2, ORC3, OSBPL9, OTUB1, P2RX2, PAK2, PARP1, PARS2,
PAX5, PC, PCYT2, PDCD5, PDCD6, PDCL, PDE7A, PDPR, PDSS1, PDSS2, PEAR1, PEDS1, PFAS, PGM3, PGP, PGRMC2, PHF12, PI4KB, PIK3CD, PITPNB, PITRM1, PLA2G12A, PLEKHN1, PMM2, PNCK,
PNKP, PNMA3, POC1A, POLE3, POM121, POT1, POU2AF1, PPA2, PPCDC, PPCS, PPM1G, PPOX, PQBP1, PRCC, PRDM10, PRORP, PRUNE1, PSG5, PSIP1, PSTK, PTBP1, PTCD1, PTCH2, PTDSS1, PTP4A2,
PYM1, QRSL1, RAB10, RAB13, RAB14, RAB18, RAB34, RAB35, RAB3GAP2, RAB42, RAB43, RAB5C, RAB5IF, RAB6A, RAB7A, RABGEF1, RABIF, RAC2, RALA, RANBP1, RANBP3, RARS2, RASGRP1, RASGRP3, RBFA,
RBM12, RBM15, RBM38, RBSN, RENBP, RER1, REST, RFK, RFWD3, RGP1, RHBDF1, RHD, RHOA, RICTOR, RILP, RNASEH2A, RNASEH2C, RNASEK, RNF19A, RNF40, RPIA, RPL13A, RPL15, RPL21, RPL23A,
RPL35A, RPL36A, RPL6, RPL7L1, RPRD2, RPS10, RPS2, RPS6KA1, RPSA, RPUSD4, RRAD, RRAGA, RRAGC, RRN3, RTL8C, RTTN, SASH3, SATB1, SCAF1, SCLY, SCNM1, SCO2, SCRT1, SCYL1, SDHA,
SDHAF1, SDHAF2, SDHB, SEPHS2, SEPSECS, SETD1B, SETD2, SETDB1, SFXN1, SH3GL1, SINHCAF, SIVA1, SKIC2, SKIC3, SLC12A9, SLC16A1, SLC1A5, SLC25A1, SLC25A26, SLC25A38, SLC29A2, SLC2A1, SLC35A2, SLC38A1, SLC39A10,
SLC3A2, SLC52A2, SLC7A1, SLC7A5, SLF1, SLIRP, SLMAP, SMARCA4, SMARCC1, SMARCD2, SMG1, SMG8, SMPD4, SMS, SNRPA, SNRPD3, SP1, SPRING1, SPRR1A, SPRR1B, SPTLC2, SPTSSA, SREBF1, SREBF2, SRM,
SRPK1, SRSF9, SSBP3, SSH2, SSX5, ST3GAL1, STAG2, STK11, STRADB, STRBP, STRIP1, STT3B, STUB1, STX4, STXBP3, SUCLA2, SUCLG1, SUPT20H, SUPT7L, SUZ12, SYK, TACC3, TADA1, TADA2B, TADA3,
TAF11, TAF13, TAF5L, TAF6L, TAFAZZIN, TBC1D14, TBC1D20, TBC1D5, TCF12, TCF3, TECR, TEDC1, TEDC2, TEFM, TEKT2, TEN1, TFAP4, THAP3, THOC6, TIMM50, TIPRL, TKT, TLCD1, TMEM147, TMEM185A,
TMEM201, TMEM41A, TMEM41B, TMX1, TMX2, TNFRSF8, TNPO1, TOMM70, TPRKB, TRIM28, TRIM61, TRMT10C, TRMT6, TRMT61A, TRNAU1AP, TRUB2, TSC22D4, TSEN34, TSFM, TTC7A, TUBD1, TUBE1, TUFM, TWF1, TWNK,
TXNRD1, TYRO3, TYW1B, UBA6, UBALD2, UBAP2L, UBE2G2, UBE2J2, UBE2K, UBE2S, UBE2T, UBE4B, UCHL5, UMPS, UNC119, UNC45A, UNC50, UQCC3, UQCR11, UQCRB, UQCRQ, UROS, USE1, USF1, UVRAG,
VCF2, VEZT, VKORC1L1, VOPP1, VPS16, VPS26A, VPS29, VPS39, VPS45, VPS52, VPS53, VPS54, WAPL, WARS2, WAS, WASF2, WASHC5, WBP4, WDR20, WDR36, WDR48, WDR59, WDR70, WDR83OS, YIPF3,
YJEFN3, YME1L1, YPEL3, YTHDF2, YWHAZ, ZBTB2, ZBTB7A, ZFR, ZMYND8, ZNF143, ZNF217, ZNF236, ZNF322, ZNF425, ZNF592, ZNF658, ZP3

Gene set: SU-DHL-10
